G protein-coupled receptor catabolic process
Bos taurus, Gene Ontology annotations

The chemical reactions and pathways resulting in the breakdown of a G protein-coupled receptor.

Identifier: GO:1990172
Synonyms: G-protein coupled receptor catabolic process
Parent terms: is a receptor catabolic process; is a negative regulation of G protein-coupled receptor signaling pathway
Aspect: biological process
Evidence codes: IEA electronic annotation

Genes annotated directly (1):
- BECN2 (beclin 2): involved in, IEA
